Frontal polymicrogyria
Homo sapiens, Human Phenotype Ontology gene annotations

A type of polymicrogyria with a gradient of severity (anterior more severe than posterior) extending from frontal poles posteriorly to precentral gyrus and inferiorly to frontal operculum.

Identifier: HP:0006821
Synonyms: Polymicrogyria, anterior to posterior gradient
Parent terms: is a Polymicrogyria

Genes with this phenotype in their diseases (7):
- ADGRG1 (adhesion G protein-coupled receptor G1): bilateral frontoparietal polymicrogyria (OMIM:606854, 2/2)
- AHI1 (Abelson helper integration site 1): Joubert syndrome 3 (OMIM:608629, 3/4)
- ARHGEF9 (Cdc42 guanine nucleotide exchange factor 9): developmental and epileptic encephalopathy, 8 (OMIM:300607, 1/2)
- DYNC1H1 (dynein cytoplasmic 1 heavy chain 1): cortical dysplasia, complex, with other brain malformations 13 (OMIM:614563, 3/11)
- PPFIBP1 (PPFIB scaffold protein 1): neurodevelopmental disorder with seizures, microcephaly, and brain abnormalities (OMIM:620024, 1/14)
- TRMT10C (tRNA methyltransferase 10C, mitochondrial RNase P subunit): combined oxidative phosphorylation defect type 30 (OMIM:616974, 1/2)
- TUBB3 (tubulin beta 3 class III): complex cortical dysplasia with other brain malformations 1 (OMIM:614039, 4/9)
